Organism: Homo sapiens
Source: Harmonizome dataset Pathway Commons Protein-Protein Interactions
Set type: interacting protein
Association: protein-protein associations from low-throughput or high-throughput protein-protein interaction data
Measurement: association by data aggregation

Genes (384):
STT3A, MED28, NDUFS3, CAPRIN1, AKAP8L, HM13, TAF4, HAX1, SUCLA2, MED10, CANX, RAB8A, ANAPC1, FANCD2, YWHAE, IPO7, EEF1A1, TRMT112, DNAJB12, UBA52, DDX50, VAT1, CREB1, SRPRB, ARPC2,
EAF2, TAF6, MED17, ANAPC2, RPN1, DHRS7, CHD9, MON2, LETM1, TMLHE, TOMM70, UBC, CCNT2, HCFC1, MED13, SCCPDH, NLRX1, FBXW7, NCLN, LUC7L3, SACM1L, HSPA8, MED30, PLSCR1, MED4,
BCAP31, UBTF, SPAG5, APOD, DNAJA2, FBL, PTBP1, SMC1A, TMX1, MED8, AFF1, ARFGEF2, CREBBP, DNM2, ACIN1, MED21, MED6, DDX21, KAT2A, NPM1, MED19, GOLGA2, ACSL4, ATP5F1A, GPAT4,
CMSS1, HSPD1, MED26, NONO, MED31, QKI, ATP1A1, PGRMC1, TARDBP, B3GNT1, IPO4, PNN, DDX31, MED14, XPO5, ATAD3A, RELA, NUP205, TAF5, CDK11B, FHL3, RNPS1, UBB, TOR1AIP1, NSDHL,
PPIG, TADA2A, CLPTM1, APMAP, EP300, RTN4, MED13L, POLR2C, CLPB, PPP6C, MYBBP1A, ZNF281, NUMA1, UBE3C, YME1L1, RAB7A, MSH6, PSMC6, ACAD8, ESYT2, TAF10, AUP1, TRIM28, MTDH, TTI1,
RPL3, RAI14, MED27, RBM39, CHEK1, LMNA, SREBF1, AFG3L2, VCP, MED7, MED11, DNALI1, PPT1, TAF2, DCD, ATR, SLC25A5, DNAJA1, RPAP2, NUP93, MTX1, UNC45A, RANGAP1, RAB14, MED1,
NOMO1, MED24, CTDP1, DHCR7, RAD23B, SMAD4, TAF1, POLR2H, NOL8, ATXN1, DHRS7B, LPCAT1, POLR2J, TM9SF4, EPHX1, HSPA1B, SMAD2, POLR2B, TRAP1, PTGES2, XPO1, MDN1, RFC3, NOLC1, MED9,
CYP51A1, CYB5R3, MED29, YWHAB, TMEM161A, PRKAR2A, CCT4, POLR2L, IGBP1, DYNC1H1, SEC61A1, SRP72, CLPX, POLR2I, RDH13, TBCD, GNPAT, KLHDC2, ANAPC5, DYNC1LI1, SCAMP3, STT3B, PHGDH, HLA-C, GLUD1,
RAB11A, HIF1A, TAF15, TFRC, YWHAQ, RAB6A, EIF4A1, SREBF2, TMPO, RUVBL1, CLCC1, MYB, PTPN1, MOGS, RECQL5, CSTF1, HSPA1L, SRP68, POLR2A, HDAC6, U2SURP, PTOV1, CCAR1, HAUS7, UBAP2L,
AGPS, TRIM11, PIP, ZCCHC10, NIPSNAP1, WRNIP1, TAF4B, NOP56, PYCR2, RAB2A, SLC25A3, DYNC1I2, TRAFD1, RPL14, CCNC, PRPF19, DDB1, PRKDC, YWHAZ, KPNA2, P4HB, TBC1D15, DYNC1LI2, SNRPD1, SPTLC1,
POLR2E, COPA, TRRAP, TTN, SCO2, ELL2, SRSF3, POLR2K, EXOC4, DDX39B, RAB5B, AHCTF1, ARL8B, ATP5F1B, DDX20, ACSL1, TUFM, MED18, HNF4A, FAR1, HEATR1, TUBA1B, HTT, HUWE1, NUP210,
TAF7, COMT, DPM1, EPAS1, NOP58, HNRNPF, EMD, EAF1, AFF4, HNRNPM, NCOA6, SLC7A5, CDK9, SMC4, SMAD3, MED25, GCN1, ZC3H13, CIP2A, DIMT1, MED20, COPB1, ATP5F1C, HERC2, NOC4L,
FAF2, POLR2G, P3H1, TUBB4B, BAG2, CLU, LMBR1, CDC23, ACSL3, KANSL3, VAC14, TNPO1, DICER1, AZGP1, DDOST, KPNA4, ATP2A2, TIMM50, SEC24C, ESYT1, CCNT1, ATP2B4, SMN2, HSPA9, MLLT6,
OSBPL8, DDX3X, SLC3A2, NDUFS2, GDPD1, MED22, HSD17B12, BRD4, TRIP13, TRIP4, RAB5C, TCOF1, RDH11, RAB4A, ATP1B3, ATP5PO, MED23, FDFT1, MED16, POLR2F, TUBA1C, ALDH3A2, AIFM1, CERS1, ARFGEF1,
UBR5, DDX52, ATP5PB, YWHAG, SMAD1, POLR2D, IPO8, COPB2, PIKFYVE, CDK8, SPTLC2, SCFD1, LRPPRC, RSL1D1, LRRC59, SEC22B, ELL, HECTD1, ZBTB9, GPN3, HACD3, PGRMC2, CAD, CCT3, ERC1,
CDK19, MED12, TMED9, SMC3, PGAM5, HADHA, PRP4K, LMAN2, ATAD3B

Set: MED15
mediator complex subunit 15. The protein encoded by this gene is a subunit of the multiprotein complexes PC2 and ARC/DRIP and may function as a transcriptional coactivator in RNA polymerase II transcription. This gene contains stretches of trinucleotide repeats and is located in the chromosome 22 region which is deleted in DiGeorge syndrome. Alternative splicing results in multiple transcript variants. [provided by RefSeq, Jun 2014] (NCBI Entrez Gene Database, 51586)
Link: http://www.ncbi.nlm.nih.gov/gene/51586
